miR-183-5p.2 (seed UGGCACU)
Homo sapiens, TargetScanHuman 8.0

Members: hsa-miR-183-5p.2 AUGGCACUGGUAGAAUUCACUG

Method: default predictions from seed matches in 3' UTRs; a lower score predicts stronger repression

Cumulative weighted context++ score -0.4 or lower (167):
ADCY6, EZR, NOVA1, ZHX2, ERG, FTCDNL1, EI24, SZRD1, TBX15, SLC10A3, SPRY3, REV1, HBEGF, ST6GALNAC3, EIF4EBP2, TCF7L2, CAMK2N1, CASP2, SH3PXD2B, RGS2, MAB21L2, MAPK8IP1, ADGRA2, FYN, NEXMIF,
PMEPA1, OTOG, SLC26A4, TMEM170B, SEZ6L, TTN, UBE2B, KBTBD6, KCNN3, EDEM1, RALB, RASSF8, PCGF5, ABCA1, BRINP2, NAA50, IRS1, DPY19L3, B3GALT2, TPT1, ARL4D, PRKCI, MSN, CACNB1, LRIG1,
TMSB4X, RAB30, TTYH3, ZEB1, SYPL2, CELF2, PPM1F, SAMD12, CLVS2, CREB3L2, SLC35A1, BTBD3, COL25A1, LYPLA2, MAP2K3, NTN4, MBNL1, GRHL2, TBR1, RHPN2, PPP3R1, VAT1L, HOXA5, KRAS, UBE2G1,
RYK, TUT4, MTMR6, PNPLA1, NUDT4, ACY1, RUNDC3B, CEP170B, LRRC7, LRCH2, DUSP18, PAQR8, GRIA1, ZNF449, BTG1, ADK, FRS2, ABAT, RAB35, PSEN2, GPHN, PLPPR4, FOXO1, CACNB4, DHCR24,
GPR12, TPM1, IGSF11, IFT88, KLHL7, GRID2, EEF2, KCNK10, ARHGAP19-SLIT1, SLC39A1, FLJ20373, TGFBR1, UMAD1, AVIL, ZNF585A, SLC1A1, STK17A, PET117, GINM1, SACK1F, RBMS1, ZCCHC3, PTGER3, SLC18A3, DENND2C,
RITA1, COXFA4L2, SYVN1, TNNI1, B4GALNT1, PRKAR1A, SERINC5, PPP4R3A, ABHD14A-ACY1, PDLIM7, FAM171A1, GJD2, LHFPL2, GPR135, PAX5, KLHL32, SMIM8, KLHL8, SPIN1, CHMP4A, MRPL48, GAD2, AK3, ZFP36L1, CTDSP1,
NUS1, GNG12, HOMER1, SLC38A4, ASPN, DERL2, PIK3R1, UNC13C, ETV3, BMP2K, XKR4, NOVA2, ACO1, MORF4L2, PRRX1, DDIT3, BRPF3

Score from -0.4 to -0.2 (324):
TRIB3, ZNF770, ITPR2, OSBPL8, PEX6, SEMA6D, PNRC2, CDH20, PAG1, SATB1, PTP4A1, PDE8B, MAP3K3, LDB2, ORAI1, SHC1, SLC16A13, ZZZ3, CHD2, PRKCE, ACTR3, ONECUT3, CUL4A, CBX6, PDCD4,
CAPNS1, ZDHHC6, NACC1, JMJD1C, CACNA2D2, MAPK1IP1L, SLC22A5, BEND3, TBX1, ABCA2, KCNJ14, CSRNP1, CAMK2D, L3MBTL4, RALGDS, HRK, STK35, TMEM248, AHR, TPM3, CADM2, SLC26A9, TPM2, DEXI, TLN1,
PRKG1, ARHGEF12, ERC2, KPNB1, ADCY9, RNF138, SLC7A2, FHL1, SLC2A13, USP47, GPR3, PTPN9, GGA2, CACNA1C, ZIC2, TSKU, MED1, GAP43, PRRT3, HECTD2, DUSP10, HSPA13, PCYOX1, LRRC4, ATG16L1,
GCNT1, FEM1B, PAK1, WDR82, ATG9A, KLHL28, TERF1, NANOS1, PRIMA1, RDH10, DKFZP761J1410, TMED7, AP2B1, CD83, SLC25A42, CCNG2, PHF21A, DCHS1, AJAP1, CSTF2, CELSR1, WASF3, SPAST, SLC25A15, CTNND1,
SACS, ZEB2, COQ8A, ATP2C1, CDC42BPG, VAMP3, FOXO4, WHRN, PIGA, FOXP1, YIPF4, RAPGEF4, JAZF1, ABRAXAS2, TRPM3, SPSB1, TM9SF4, VAT1, GPRC5C, EPB41L3, STARD7, THY1, RRAGC, FBXO32, PIK3C2A,
HSPA2, CACNA1E, TLL1, PLAG1, RPS6KA6, ZBTB41, LMO3, PPP1R12C, MTOR, SNX29, MCRIP2, ZCCHC4, SIN3A, POU3F2, POC1B-GALNT4, CMTM7, MAP2K1, ARHGEF37, SH3BP5, ARPP19, PDK2, TBL1X, TMX1, TNS3, HBP1,
LCP1, EPHA7, MITF, INSIG2, MAP3K4, EBF3, CABLES1, ADGRB3, PLAGL1, TMEM164, ATP2B4, TERF2, TIMM44, LOXL4, TMEM163, ZDHHC9, DNAAF9, LMO7DN, CDH4, SUCO, CNNM3, RABGAP1L, COA4, LIPG, DIP2A,
GPAM, MYRIP, CPNE3, FN1, RHOB, ZNF394, LSM11, BCL2L11, OVOL1, AMMECR1L, GNAI3, KCTD16, ZIC3, GAN, LDLRAD4, ZNF704, TENT5C, CHST1, ZNF664, COL13A1, P2RY1, ANKRD27, RNF168, LMTK3, MAPK1,
FOXK2, DDAH1, JPT2, IDS, RAP2B, CDC27, MECOM, ANGEL2, LUZP1, GRM7, SPEN, FRMPD4, DCUN1D3, RNF19A, FAM216A, ASPNAT, HS3ST4, PRPSAP1, MEOX2, ZFYVE26, KIF5B, RNF169, ZDHHC2, HOOK3, MAGI3,
TMEM198, SPG21, ANKIB1, SLC22A23, RIMS4, NDST1, SLC24A4, SH3KBP1, PHF20L1, E2F5, FOXQ1, STK38L, GNA11, SEL1L, TOGARAM1, CDK5R2, EPHA3, SGMS2, SORT1, FOXN2, CUL2, HECTD3, TENT4A, UCK2, STMND1,
RHOA, CRKL, ZIC4, SLC16A9, RP11-410N8.4, TRDN, APPL1, RAP1B, OGDH, SLC46A1, SEPTIN11, KAT7, VCPIP1, BHLHE22, GNA13, SMARCA2, TMEM256-PLSCR3, ST8SIA4, CYRIB, NLGN2, ROBO1, SLC12A6, RALY, TMEM129, ZHX1,
NPTX2, RYBP, UBXN10, SHOX2, ALK, TCF4, NHLH2, SCYL3, RAP1A, ZDHHC18, TBC1D22B, ZFAND5, RBM48, TRIM56, NEK7, CPEB4, ECPAS, NMNAT3, GJA5, CCDC88C, TBC1D4, GALNT4, CPEB1, RNF217, GDNF,
EXT1, CHMP7, CTSB, ATXN3, DLGAP2, TMEM178B, GNE, CD164, SMPD3, COBL, TRAF4, PAM, PLTP, FOXJ3, SLC29A3, CPLX3, AP3M2, ST7, OXSR1, LAMP2, SLITRK1, LRP6, BCR, ATXN1

Score weaker than -0.2, or not scored (314):
FAM117B, BRCA1, BICRAL, MMAB, DCAF10, MDN1, MT1H, LSAMP, GABPB2, MORF4L1, FIBCD1, TACC1, SLAIN2, SOX5, ACTR1A, ARFGEF3, SALL4, PHLDA3, SESN3, CNTNAP2, ZBTB34, ST3GAL6, LRRC8A, RNF24, CLCN5,
SLC9A2, CNOT6L, AP4E1, MTMR3, DGKI, LMO4, GID4, TFDP2, BAZ1B, ALDH6A1, ADAM23, RAB11FIP4, ZNF827, NPAS3, GATA6, PPP1R9B, RAB23, SAMD4A, CALN1, MTMR12, EEF1E1, TPRG1, PCDH17, FOXP2, ARHGAP24,
RAB3C, CCDC50, CHST10, FARP1, DAG1, PLEKHM3, ANKRD28, ESRRA, SNX30, TSC22D3, SH3BGRL2, BZW1, SLC35E2B, PHIP, ADGRL2, CYB561D1, ZNF322, CLK3, ELMO2, GSPT1, AGFG2, SS18, F11R, MT2A, SPECC1,
KLHL38, FAM133A, WDFY4, APTX, SLIT3, PTCHD1, TTPAL, STRBP, GALNT2, INTS8, AAK1, ADGRL1, HMGB1, ATPAF1, PLA2G15, CYGB, DDHD1, AZIN1, MT1E, PRR14L, SLC35E4, PPP1R16B, ABI2, STC2, ZNRF2,
STK17B, MGAT2, PTPRD, CDH7, WIPI2, CBX5, IRF6, MTF1, NETO2, ATP13A3, PAX7, CSNK1D, ARF3, GJC1, WDR37, WNK2, PAFAH1B1, CDC42BPB, ZDHHC17, FAF2, BICD2, ERLIN1, SPINT1, WAPL, ZNF445,
ANKRD26, UPRT, PRSS12, IPO9, KLHL15, ACVR2B, SEC14L2, FLNB, ZNF609, GMPPB, CRP, FBXW11, PLAGL2, GPRC5A, GPM6B, RIMKLA, NABP1, XIAP, NAV3, PCLO, BRWD1, SLC7A8, SLC35A3, MBLAC2, PLOD2,
MACO1, TRAM2, MT1A, PPM1E, MID1, STMN2, BACH2, IST1, REPS2, HCN4, GRIN2B, NUDT3, POMGNT1, ARPC5L, FRMD5, MTSS1, GATAD2B, MAST3, OIP5, TMOD1, CRTC2, MCMBP, ARF1, RICTOR, SIDT2,
INPP5A, ZFHX4, PLPBP, PPP1R9A, PSME4, PURA, SLC16A7, PEX5L, HDAC7, RAD51, RAP1GAP2, SLC6A17, ZSCAN25, GRID1, GRM5, DSE, LNX2, GPM6A, KAZALD1, AIFM3, ASH1L, SOCS6, CELSR2, MT1G, PPM1L,
OGT, MEF2C, LRRC40, EVI5L, NIPA1, EIF5, KDM2B, TOX4, SEC62, BRWD3, BDH1, SLC6A9, SOX6, CNNM2, BBX, ZBTB16, GRINA, SLC10A7, CDK13, TTC28, FBXO41, ERO1A, NECTIN1, MFHAS1, TMEM245,
TPP2, SNX16, EOMES, UBXN11, AGAP2-AS1, TMEM43, ZC3H12C, ACVR2A, C1GALT1, AGO2, TSHZ2, ANKRD52, GPRIN3, PLCB4, FGD1, PKP4, NEUROD2, APPBP2, MTDH, BASP1, SLC5A3, MFSD6, ZNF207, CRIPT, AGO4,
SLC9A7, MAP2, PRRT4, RSF1, IGF2BP1, MRAS, SV2C, RBM20, SNX13, DDIT4, NIPBL, RALGPS1, HR, SLC25A36, INTU, RASSF2, TACO1, EPB41L4B, ARID5B, ESR1, DLG2, PARD3B, ERBIN, CHD5, NFASC,
KCNC2, PREPL, ZFP3, ABTB3, VSIG10, FNDC3A, SPPL2A, SDC2, CDYL2, SEMA6A, THAP6, AP5M1, RPL36A-HNRNPH2, TRIM71, SAR1B, TMBIM6, NDNF, NFIB, RNF183, PIK3CA, FADS3, NECAB3, SCN5A, EPC2, PAPPA,
RFX3, MAP4K4, DEPTOR, SHROOM4, BSDC1, PHACTR4, GFRA1, SLC8A2, CHIC1, ARHGAP26, PRDM16, PAK3, TNIK, RNF152
